# macropinocytosis

Organism: Homo sapiens
Source: Harmonizome dataset GO Biological Process Annotations 2023
Set type: biological process
Association: gene-biological process associations from curated gene annotations
Measurement: association by literature curation

An endocytosis process that results in the uptake of liquid material by cells from their external environment by the 'ruffling' of the cell membrane to form heterogeneously sized intracellular vesicles called macropinosomes, which can be up to 5 micrometers in size. (Gene Ontology, GO_0044351)

Genes (7):
RAB34, PYCARD, DOCK2, SNX33, CARMIL1, MAPKAPK2, MAPKAPK3

Link: http://amigo.geneontology.org/amigo/term/GO_0044351
